# HNRNPK (heterogeneous nuclear ribonucleoprotein K) (part 2 of 2)

Organism: Homo sapiens
Source: TFLink, small- and large-scale evidence

Targets, continued:
ABCA1, PSMD12, DNAAF5, BCL2L1, RNASEH2C, RIPOR3, CHRNA4, TRAM1, CACTIN, CHRDL2, FRS2, PLD1, PHACTR2, GRIN3B, COA8, SFSWAP, MARCHF2, RBM34, ZNF343, SNRPB, PSMD6, EPHX2, PHC2, TNIP1, ORC6,
UBR5, XKR6, FGF19, ARHGAP23, STK3, EPN1, TBCD, STK31, AMBP, MARCHF7, PTHLH, VIM, EXPH5, KLF13, DLEU1, FBXL17, RMDN2, ENAH, PIAS2, PLEKHG5, GABRA1, HBS1L, FAM184A, TMED1, NPTN,
PROKR1, ZNF660, DNAH14, C1QL4, PLXNB2, ZHX1-C8orf76, DAXX, SETX, RP9, ADAM10, C8G, FAM131B, TTBK2, GCLC, SLC22A6, HECTD3, ARL6IP6, ELP1, TDRKH, PCSK7, PAIP2, BAP18, FADS3, SLC25A4, OCEL1,
MATCAP1, TMUB1, PITPNC1, KIF16B, LRRC8A, TFAP2A, TRIM11, ZFP36L2, REL, NFATC3, MRPL4, NTSR1, SLC12A6, RIOX2, ARL4C, PLEKHF2, ZNF267, PRKD3, NSUN2, NT5DC2, BMPR1A, TWF2, CHD7, ITM2C, STAU2,
UTP18, CITED2, FBXO24, CHCHD10, PITX1, RBM10, NAV1, RGS3, ADD2, YWHAB, ADGRF3, ENTREP3, SLC33A2, SLC25A5, CAP2, NFYC, ACSL3, ZNF654, CNOT2, MORN2, NDRG2, PABPC1L, MAP3K3, CCNL1, KIF21A,
GRK3, SLC36A4, STARD6, SCYL1, SMC5, GBX1, TAF8, SLC2A4RG, FBXO9, PGM2, SLC12A9, VWA8, DTX4, RARG, FTL, NCCRP1, NSMCE4A, MMP23B, KLHL17, COX6B2, RSRP1, HOMER1, SUSD1, DDR1, SNTB2,
SP8, GTPBP4, TGM2, ANKRD6, TTC39C, ZNF285, TINCR, GMEB1, ZNF775, LHB, CNTROB, NKX3-1, VAPB, ENKD1, GPC5, WNT7B, ABCA8, PLBD2, GTPBP6, SHARPIN, MCL1, BRME1, RASGRF2, DGKA, AP3S1,
DUSP1, SIRT6, TOX3, CDC16, SLC39A10, SLC12A7, NR2C2, TRIR, NAV3, CYP27A1, MFN2, RUVBL2, LRRC4B, RASGRP3, FSD1L, DCXR, INSIG2, MRPS5, ZBTB18, SPEG, ALDH4A1, RIC8B, UGCG, SERPINB6, CASP9,
GPR155, C9orf78, CAMTA1, UBE2H, UBE2Z, NISCH, HERC1, RPL7A, CADM2, NAPA, TPGS2, RPL18A, SIRT1, HEY1, SNRK, OTX1, PRDM4, RB1, DOT1L, PPIB, SSR2, CCDC90B, TSSC4, ITPRIPL1, ATAT1,
IDH3G, TUBB4A, ITPRID2, CBFB, TEX101, DNM2, PTPN4, S1PR3, CCDC40, TENM3, PKP3, SACM1L, PMEPA1, RNPS1, ACADSB, BFSP1, SEZ6L, SUSD4, SANBR, GSN, MCRIP1, SENP1, CDC50A, TMEM167B, AFF4,
ARID4A, GFRA2, FBXO27, DLX6, RPL18, KPNA2, ADGRB2, CASKIN2, LARGE2, LIN7C, SKA2, MSH6, XPOT, RRBP1, IGFBP6, RAMP1, C19orf53, HNRNPH3, COMT, IGSF21, IL5, FH, STC2, RALGPS1, ADGRA3,
MPHOSPH8, MYLK, EMC6, POU6F1, PPP1R3E, SBK1, TRPT1, FYTTD1, KLF11, EP400, RPL10, LMBR1L, KDM1A, SLC31A1, NKD1, ZNF213, PTPN11, PPM1H, IGFBP2, PHF12, PIGS, SMIM13, ARC, BAZ2A, TIMCC,
MACO1, FOXD3, SNTG2, WTAP, MAP3K10, WDR27, CD58, COBL, AFDN, KIF9, PPP2R2C, OLIG3, TLCD3B, QSOX2, SRSF1, FLOT1, TMEM106C, BCL2L2, YWHAG, RAP1B, SPECC1, DGCR6L, IRS1, AP1G2, TMCC3,
DCLK2, PHF19, DNAJC5B, NDUFA10, MLLT3, FLYWCH2, LIME1, FAM76B, TNFAIP3, CHADL, IGSF9, EVA1A, B4GALNT4, SPACA9, CSNK1D, NELFB, XPNPEP3, B4GALT2, NSUN6, PHTF1, EVA1B, IRF3, CERS2, ABCB10, RO60,
MNT, OTUD5, ZMYM2, OR2W1, ST3GAL4, CCDC9B, TESC, FBXO34, PAOX, CANT1, MSH3, FARP2, CUL3, BAG5, INTS6, DHFR, CCNQ, MTHFD1L, SGSH, PCM1, SRR, VPS13B, WIZ, TTC17, MTPAP,
MADCAM1, PTEN, MAP4K3, ERF, DGKQ, CADM4, MED16, ZFYVE28, MGAT1, CWF19L2, CPSF4, KLHDC2, SMKR1, RFXANK, ZYG11B, OTOP1, PURA, NLGN2, FUT8, CINP, ACTR3C, SKIL, ADD3, FBXO45, STUB1,
RCSD1, PTMS, GYG2, ZNF787, LHFPL5, PICALM, ABTB2, LITAF, PDCD2L, SYN1, SLC39A11, CRLS1, TM7SF3, PLEKHO1, COG8, LRIF1, LAMP1, CCDC144NL, HPCA, PDK1, MED13, TRADD, TRAF6, MLEC, YRDC,
P3H3, NCOA7, RNMT, NCAPD2, DYRK1B, DNAJC10, LUC7L2, ASXL1, TMTC2, PDE4A, OTULIN, UQCRH, PIAS3, TBX18, BICDL1, FN1, JUNB, GRTP1, C3orf70, SMARCD2, FAF1, ST3GAL2, LARP1B, MIS12, AP5B1,
TMEM65, IPO9, MAN2C1, CALM2, TIGD3, DCP1A, ELP3, MTURN, HEBP1, DPCD, KDM3B, AFTPH, ISCA2, PNKD, ZNF385D, PRSS27, ARHGEF1, ST3GAL1, IRX2, SSRP1, NEK1, TXNDC16, MOB3C, TCOF1, H2BC11,
SLC35D4, TLCD4-RWDD3, CLN3, RWDD2A, SAXO5, LCOR, PARL, ZNF574, SYPL2, ANKS1A, TIMELESS, SOCS5, PRRX1, EBF4, DEPDC5, PPM1N, ZNF280B, STK35, SMOX, POM121, SERPINB9, PREX1, CACNB4, CNTN1, RBFOX2,
UCK1, HSPA4L, ADGRG6, CCNG2, PSMG2, MECP2, SLC38A12, USP43, DERPC, ZNF174, PEX11B, CD151, ZNF398, DHX34, KCND3, FBXW2, PFN2, VDAC3, AHSA1, HOMER3, MAPK9, UBE2E1, UNC50, WNT10A, DLC1,
NDUFV3, CFAP91, CHLSN, ZMAT4, LPXN, CLLU1-AS1, PTPRA, EIF5, MPST, BCL7B, ATP5MJ, LEPR, RBMXL1, MED6, SOX12, WNT1, NOSIP, ABL1, RBSN, MEX3C, ZNF543, TMPO, PIGM, UBE2G2, TMLHE,
UBE2V1, AP4B1, NPAS1, GMIP, RC3H2, PPAT, GTF3C6, ABCC6, ALOX5, CMTR1, PARP6, FAM167A, DMAC2L, PTPN21, GLI4, ZNF334, CDHR3, SRSF5, PRPS2, POLR3H, GFOD1, MINDY2, NSD3, SDCCAG8, ZSCAN20,
MICALL1, UHRF1, FRMD8, MSL2, VIPAS39, NR3C2, HEXIM2, ZYX, TRAPPC9, EIF2B4, FRS3, NT5C, KIF4A, CEBPB, TTC7A, USP32, RBMS1, MYADM, PSME1, GCNT3, CENPT, DLAT, UBE3C, CCNI, RNF103,
PAPSS2, ARHGAP27, SEPTIN9, DISC1, GALNT18, ZNF653, LSM2, CEP112, MAX, FBXO36, HMG20B, QSOX1, NRARP, SETD1B, PAPSS1, ZNF503, ADORA2A, SOX7, NTS, CCDC57, CA8, GNE, PRAMEF20, LLGL2, CARMIL2,
GLRX2, ESR2, ECRG4, KLK3, CCND2, EBF1, GNB2, DPH1, HK1, EGR1, TMEM256-PLSCR3, CHCHD6, PRMT6, ZNF623, SIN3A, ETFB, CCN1, FARP1, MFRP, ARHGAP8, HDAC5, TLN1, CAP1, MGST3, IFRD1,
RELN, SRSF11, TMCO6, CCDC34, IST1, RMND5B, TBC1D9, PHACTR1, TBPL1, SERTAD2, ALMS1, KCNH1, FGF9, ZNF768, TDRP, CLUL1, CDC42BPA, KMT5B, TMEM59L, PER1, ITIH5, PPP1R1A, PHF20L1, ZBED6, CNTFR,
GTF3C4, EHBP1, MEN1, FOXF2, ARB2A, CIZ1, SNRPD1, NCOA1, TBX21, GTPBP1, DPY19L4, RIC8A, EPHA5, H2AC6, SEL1L3, ZNRF3, TRNAU1AP, HOXB5, PALS1, CPLX2, UNC13A, C19orf38, HMCN2, THBS1, AP3D1,
MTUS1, CAMK1D, DNAJC6, ATP6V0A1, HEG1, HOXC5, DECR2, ABHD11, CISD3, SLC19A1, EFHB, LMNA, DDIT3, HSDL1, USP48, CCDC136, SNX27, SCRIB, TCAF1, TBC1D1, ANKRD52, LYAR, CHCT1, ZNF84, GLUD1,
B4GALT4, NBPF26, L2HGDH, DSC2, RDX, SOX17, DENR, DIPK1B, SH2D7, RTN4, KIRREL2, USP4, PHF23, ERO1B, CGGBP1, ATRAID, HTR5A, KANSL3, GLIS3, SLC12A5, CXXC4, POLK, PALLD, NCK2, EFNA1,
WDR20, RIC1, KDM3A, NBPF19, IMPDH1, SPAG4, PRX, KLF3, TPRN, VRK2, PRKAB2, PPP2CB, ZDHHC4, GPC2, CALR3, SUN2, PPIL6, NLK, TBC1D22B, ARX, KIF19, RGS20, XRCC3, TADA3, ASS1,
VPS50, PUS3, RAB12, WDFY1, PNPLA6, PLPP2, NOL9, CDK18, IL11RA, ACLY, GEN1, C4orf36, PRXL2A, EDA, GPX2, PPP2R5B, CABP1, ACADS, ASXL3, ARID1B, KLHL42, ZDHHC1, ZMYND15, LRRC27, IKZF5,
JUP, PAK2, HUS1, HCRTR1, MACROH2A2, REXO4, AGAP1, PRKG2, ARPIN, CSRNP1, CYP20A1, MERTK, TRDMT1, ANKRD36, NFKB2, RNF152, VPS37B, HOXC10, KCNE3, TFEB, GPR4, STARD3, ABHD6, SCYL2, PPFIA1,
MIR9-1HG, CARMIL1, IZUMO4, CD164L2, ZBTB14, NFATC1, CPNE3, GSAP, BACH2, SELENOW, SMAD3, CC2D1B, GPR162, CRIM1, YPEL1, NQO2, MAPK1, CFAP410, TAP2, AIF1L, ETF1, PRKCQ, SLC2A5, CDC42SE2, MED12L,
TMEM214, UCP2, PTOV1, RALGPS2, TIRAP, DEK, RPRD1A, STK24, SGPL1, SURF2, WNT9A, RIPK1, WNT7A, MPC2, RPL38, LRFN4, BAIAP3, SMAP1, ABHD15, ADAT2, MAP4K4, ADH5, KPNA1, GMPPA, ERBIN,
NFKBIL1, DALRD3, FLT4, CD276, SKIC8, TMEM88, SNAI1, PMS1, STXBP5, ARFGEF2, SCFD1, GOLGA5, SPEN, TAF1, IL18R1, GTF2H5, ROMO1, DUSP3, NAGA, PFKM, ZNF362, SYT6, WNK2, RNF216, PLEKHA4,
CCDC85C, DKKL1, AP4E1, MIB2, KAZALD1, PIP5KL1, SEC62, PGAP6, CDKL1, WFDC3, NANOS1, ZFR, EPHA2, GKAP1, CFAP90, KCTD17, MORN1, RHOF, MAPK8IP3, SIRT5, DDX46, STX18, MTG1, NRBP2, DHX9,
FBXO31, FECH, PLSCR1, CDS1, CIAO1, ATP5PD, PRDM11, NHLRC3, GLUL, ASPNAT, RNASEH2A, CCNDBP1, VEZF1, GYG1, BCKDK, RALY, ARPC1B, ARVCF, NATD1, CLDN6, ZNF385A, CCDC71, PCSK4, PTGIS, PITHD1,
DYRK1A, F12, ZFP36L1, HCFC1R1, CHD4, MYDGF, CCDC12, SLC5A6, UBQLN4, FCSK, CIAO3, NPTX2, TLNRD1, IGDCC3, PRKCD, ABHD12B, MYO1D, MVB12A, C2CD2, RUSC1, ARID1A, ZFAND6, TMEM240, EIF4H, CNPY1,
VEGFB, KIAA0040, TGFBI, HLF, LPP, CCDC24, U2SURP, CD160, ISG20, ZC3H4, TYW1, KCTD15, PLEKHA2, CAB39, BHLHA15, HCFC2, DELE1, NUP62, TMEM164, HAGHL, FSCN2, GCHFR, CNEP1R1, UBA52, ZNF580,
PLPPR3, ZFP91-CNTF, TCIRG1, SH2D4A, TMEM170B, HADH, EXD1, CTNNB1, CLDND2, AMFR, TRAF2, TRAPPC5, CCKBR, DGCR8, JAGN1, ACOT7, TAF9, SLC1A6, FBXO39, KLHL12, SOS1, DNPH1, STMN1, CTTNBP2, SETBP1,
JDP2, TMEM14A, UGP2, POLG2, SLC26A8, COPS8, LPIN2, SCN1B, GSPT1, ZNF778, SEL1L2, FZD2, OAF, EMG1, CHMP3, ACVR1C, RAC3, YTHDF1, POLD4, SALL3, TMEM165, RUBCN, COLGALT1, EXT2, CDC42SE1,
HEATR5A, ZBTB42, STK32B, NCKAP1, ARHGEF17, NPHP3, SLC35C1, SMIM7, GGNBP2, DRC4, P2RY2, ANXA2, MAGEF1, SSTR2, IDS, GPN3, DLL3, MPHOSPH9, SNAPC3, BAX, RITA1, PWWP3A, FLOT2, NKIRAS2, KANSL1,
RFLNA, RYR2, SH2B3, MST1R, RAG1, SMAD7, ADAMTSL2, BRI3, C6orf47, NCOA4, DDX6, C1orf159, SLC25A12, GATA4, NKX1-2, EP400P1, RC3H1, IRF2BP2, RNF208, THUMPD2, NRL, SRD5A1, CDC73, ELOVL4, LMNB2,
NUDT8, NADK, ADGRG3, NIBAN3, DNAJC27, PALM, HDHD3, CEP57, MARCHF4, BRMS1L, BTRC, MED22, KLF2, CCDC32, FNDC10, KCNJ2, DYNC2I2, RTN1, ATXN10, FJX1, DCUN1D2, INVS, TYMP, NAIF1, BORCS8,
TJP3, PRSS22, CSKMT, APBA1, RIOK3, SLC29A3, TTBK1, MICAL2, PRMT3, PHAF1, ZNF518A, GPRC5C, TEC, DPP7, KCNK5, ZDHHC20, EFEMP1, AP1G1, BID, SRI, LUZP1, B3GAT3, COL6A1, LUC7L, HEXIM1,
HSF2BP, C21orf91, MON1A, MICU2, IL13RA1, IQGAP2, JRK, BARHL1, ACVR2A, C12orf42, EXOC3, LIAT1, PRICKLE2, CEP70, SPG7, NGFR, ST6GALNAC6, TSPAN10, COL9A2, SPATS2L, FANCC, SMUG1, TMEM74, TUBA4B, ARHGEF3,
NSD1, MRPS34, EBAG9, NFATC2IP, MRTFB, ZGPAT, GPAM, GHR, SEC14L1, ENTPD2, MTRES1, SNRPA1, LRRC46, ANKRD13B, CREBRF, COIL, FOXP1, PDE5A, AEBP2, TTC21B, PRDX4, YIF1A, RCOR3, PRKAA1, CRAT,
FKRP, MSH2, HMGN2, DHRS7, HDGF, FA2H, PDLIM3, NABP2, ARFGAP3, FAH, FASTK, INTS3, RGS13, IGF2BP2, SLC25A20, HAS3, PLA2G4B, SRSF4, DBX2, TMEM254, GOLIM4, BCAR1, RCBTB2, WBP11, RSPH14,
SP3, REV3L, PATL1, DMTF1, PTGER1, AHDC1, NALF1, AHR, PGD, THRB, ACY1, TG, ATCAY, UCHL5, HOOK1, TERF2, ATXN2L, AKIRIN2, SACK1H, P4HB, KCNG1, AVL9, MFSD11, PRTFDC1, CASC3,
IGFALS, DNAAF9, DCAF4, AGTPBP1, COX5A, CBX3, MCMBP, TRIAP1, PPP3R1, SCN5A, GAD1, FAM8A1, SLC25A34, ALPK1, GNG5, ZDHHC3, POFUT3, HSPB1, C11orf86, NT5DC3, SGK3, WDR91, CCNT2, INPP5A, NOC4L,
ACVR2B, SLC9A1, SETD6, SCP2, TMCC1, RILPL1, VKORC1, GTF2IRD2, ATP1B1, SLU7, ZNF521, ZNF524, IL10RA, HNRNPDL, SKA1, RAB2A, NDUFAF8, ROR2, KCNIP2, VPS28, HERC4, CTF1, CMTR2, RPTOR, RCOR1,
TEX19, PBX2, DNTTIP1, GSDMD, IQSEC1, HTR1B, KDM6B, ARHGEF7, CXCL16, ACOX1, ADNP2, PTPRS, SLCO4A1, MIDEAS, MAST1, PAXX, PACRG, SMDT1, ATOSA, NDFIP2, AP2M1, ETNK2, BCAT2, BCL2L11, ZFHX2,
PAX1, SEPTIN7, RPS8, MED14, RALGDS, LSMEM1, COL6A2, COL4A4, NADK2, FAT1, HOXA3, NRBP1, PNPLA8, PRR5L, DVL1, GRIN2A, TBC1D8, BATF3, TMEM179B, NUCLEOLIN, ATP6V1A, CRHR1, ASCC1, CHP1, SLC6A9,
GGA2, ADCK5, KISS1R, PSMD11, NPHP4, CIRBP, INPPL1, ALG5, TOB2, BTBD3, STXBP2, MND1, TOLLIP, NCOR2, YJU2B, SYNJ1, MTFR1L, MRPL55, FLACC1, CAMK4, LAMTOR2, ULK1, CEP170, SNX5, SYT5,
TMEM120B, DNMT3B, NSMCE2, E2F5, RHBDD2, CATSPERG, SCAF4, LRCH4, HIRA, SHD, PLA2G4C, TTC3, RASGRF1, RASGEF1A, CABLES1, ZC2HC1C, ITGB3, MARCO, SLC38A10, REC8, DLST, PNPLA7, SLC38A8, ENO2, FBXO10,
NAB1, KLF14, TXNRD3, KCNS1, SLBP, FBXL15, PARP12, ABCD3, CSPG5, PLEKHG2, SMYD4, KLHDC8B, AK7, CRBN, TNS1, CSRP1, UPK3BL1, CATSPERQ, NIPBL, WDR45B, CREG1, HOXD1, TBCK, CEP83, NOP9,
LNPEP, CTSH, GPATCH8, RNF25, FAM47E, AHRR, ADCY7, BCAP29, ZNF410, FILIP1, SLC25A36, NOC3L, RFESD, SMARCC2, SETDB1, NRSN2, KCNJ11, HMX3, PLTP, QSER1, MAP3K19, SNX14, HNMT, GIT1, HSP90AA1,
BRPF3, JADE1, NUDT4B, ZFP1, POGZ, JADE2, S100A13, SPOP, EPS8L2, SIRT7, FAN1, TPD52L1, NEGR1, CCND3, MMP24OS, ZBTB7A, POLR2J, TMEM237, RAB20, WNT11, ACOX3, TGIF1, PRR5-ARHGAP8, WASHC5, PRKCB,
ZFP41, ABCA10, LOC400499, PTCD1, CCDC88B, PATL2, U2AF2, SPRY3, UCK2, UBN1, LOXL4, WDR90, PAWR, SEMA6A, XPR1, FGFR1, EHMT2, CCDC112, NUDT3, HPS3, SRCIN1, RBM26, RIN2, NKX2-2, ATP8B3,
UBAP2, LYSMD3, CD83, HSPD1, NREP, PRKDC, PRTG, TMEM255B, NTN4, RPS27L, ARFRP1, ARMC9, A2ML1, TTLL4, KCNK15, XRCC1, SYPL1, GSK3B, PDGFRA, ZNF251, SNRNP70, UBQLN1, CENPU, NEK5, CCSAP,
NAA50, EGLN2, ACTR10, EPC1, PHOSPHO1, KIAA1191, KIF1B, TBC1D16, NT5C3B, NEIL2, GET4, PCSK1N, GCDH, SSR4, SYNGR2, STRN4, HNF4A, CCDC9, CELF1, GPX4, TBC1D25, FOXJ3, GIT2, ARNT, SRCAP,
DNAJB6, TLE1, OST4, SLC24A4, FEV, TENT2, IGFBP3, SREBF1, EGFL7, PHYHIPL, CHST11, DIAPH1, REEP6, LEPROTL1, AP1S3, RFTN2, STX16-NPEPL1, FNTA, PLPP6, MAGI1, KCNK12, NFU1, NDUFAB1, NUDT14, CARS2,
KCTD3, TRMT44, S1PR2, COL5A1, ATP2C1, ZNF18, CCDC47, NAMPT, CYBC1, FNDC4, CCHCR1, IFT88, POP5, SYNCRIP, ACTR3B, E2F7, RFX1, PRDX1, FBXO30, ATR, PDCD2, RAD17, TRAF4, RAB43, LSM5,
FNDC11, PRSS21, COLEC11, ANKRD46, ASPDH, POLR3E, CDH15, EXOSC3, MTA3, GEMIN5, SIVA1, PRKD2, CTCF, APCDD1, TNRC18, GAPDH, NUDCD2, NFIX, ZNF2, PHKA2, CAPN1, GTF2IRD1, RUBCNL, YPEL2, SCAP,
STOML1, CBX8, JARID2, CDKN2A, ZCCHC2, GATD1, PROCA1, NOSTRIN, CCDC61, CHD9, RAD51D, TBKBP1, RPS3, NEO1, ABHD8, MAP1S, CCAR2, TPTE, PARP1, GPRIN2, COQ9, VIRMA, GK5, STK38L, SYCE3,
NPC2, PLCB2, SS18L2, NTRK1, RBM12, BLVRA, GMNN, SPART, ECE2, RFK, SUB1, NKAIN3, NET1, FXR1, NAGLU, NEK8, HINT3, KRABD3, SLC35G2, ADAMTSL3, AGAP3, NFIB, YBX1, E2F3, DHX57,
TFDP2, PGBD1, TOP3A, MRPS6, MTMR7, DDRGK1, MRPL1, HMGN1, NAA80, RAB11FIP2, UBA2, NLRX1, FAM193A, SLC22A23, TSPAN7, TRIM36, UBE2I, C2orf15, ACAP3, HMCES, CAPN5, ARHGAP12, PRKD1, INTS11, PCDHB2,
HIPK2, RAD21L1, RABGAP1, HNRNPA0, VPS18, SPATS2, ENDOV, KBTBD2, DSCC1, TRMT2A, ANKIB1, VSNL1, HNRNPUL2-BSCL2, CTBS, FKBP15, APOO, MARCHF9, RBM33, MRAP2, ESR1, ZMYM4, PRELID3A, PPARGC1B, KLHDC9, CPSF3,
ANK1, SRPK1, BCL2L12, FBXL18, NAA10, C8orf58, ZNF23, DNAJB14, RPS21, SGCB, BAIAP2, NOS3, RNF168, NUTM1, PRKACB, RBBP8, PPM1G, TBC1D2, PACS2, SELENOF, MILR1, SRGAP2C, OPTN, NOTCH2NLA, CYP24A1,
CHPT1, ITGB5, POLE, HSD11B2, SH3TC1, PFN1, NIBAN2, ERCC4, USP25, LRRC23, ERP29, ACTN4, TMED3, ARPP19, ZC3H6, ATOSB, CDK19, WTIP, PELP1, MDM2, MIXL1, TVP23B, TSC22D3, IP6K1, KLHL7,
CCDC106, TRIP6, PALM3, MRPL58, OAZ2, ZNF668, ALG2, PDE6D, COA5, EIF1B, GEMIN8, NPHP1, CLCN3, HDLBP, RUNDC3B, DAB1, MTFMT, TMEM231, PTP4A2, PPFIA2, CDKN1C, BCL11A, SPTBN4, CHAF1B, HAUS3,
CRKL, IRF2, IL5RA, CTHRC1, TAF10, EML6, MLXIPL, GLYR1, SMPD2, UBE2E3, SEZ6L2, EPHB6, SCPEP1, ZNF280A, GDF5, MALSU1, APBB3, CALM1, TEX22, PHF3, ENGASE, MRPL21, TGIF2-RAB5IF, EPB41L1, ECHDC2,
B3GLCT, WASF2, FBXL2, EDC4, NFRKB, LIMS2, ERFE, TRIM39, TCEA2, ATRIP, ALDH1B1, ACSM2A, RYBP, RPS23, CLDN7, CNN1, TFG, CCNG1, ERLEC1, STAC, ZNF646, IRX5, HIPK1, SNAP47, RPIA,
FXYD5, ANKRD13D, SPTBN1, ESPNL, RANBP9, ITGB4, KCNC1, VAV2, C1QTNF12, CUL2, POMP, ZEB2, ZNF655, CRYL1, DCP1B, RSPRY1, TBL1XR1, ATL1, DOCK8, RPL6, IQUB, MSL1, C1S, TP53I13, TEAD2,
NEK7, ERICH6, FST, PARN, CEP72, IFFO2, GPR19, SLC25A16, MANF, SLC22A17, SHISA4, MCOLN1, PRSS12, ATP6V1G2, CEP250, TGFA, PPFIBP1, SPRING, SBNO2, POLA1, MAML3, MTFP1, IL17D, BEND6, ACP2,
CTCFL, AGPAT5, ING2, DBN1, COL18A1, PIM3, CNPPD1, BCOR, HIC1, SYCE1L, IQSEC3, MAPKAPK3, FYN, EPHA10, ZCCHC7, PLD5, WDR6, CAMTA2, EMILIN1, SAE1, MED15, MASP2, MCM7, ATG101, NPEPL1,
PMPCA, TAOK1, PGAP1, PTK2, ABCA3, BTBD9, PAM16, TRMU, TNNT1, ZNF554, SUPT20H, ILF3, COX8C, MGAT4A, PRICKLE3, DDX60, HNRNPAB, SELENOM, EXOC6B, DNAJB12, PUS1, CD274, EXO5, LAPTM4B, RNFT2,
KCNH2, LSM11, PINX1, MSI2, ALKBH6, GPHRA, TMEM123, TOR1B, TRIM47, CCDC15, PAXIP1, APBA2, IL1B, MIB1, TM6SF2, AUTS2, ARRDC1, HGSNAT, SETD5, IMPDH2, RGS9, ECPAS, PRR14L, KIAA1671, L3MBTL1,
STX16, PPP4R3A, SRRM5, TBC1D10B, OAZ1, TMEM38A, PRRC1, SUV39H1, WASHC2A, TMEM37, RAP1GAP, ID2, PPP1R2, RNF14, ZNF576, SUCO, RBBP4, ALS2, CABIN1, TXNDC17, PLEKHM1, SLC61A1, ELK3, ETV5, SAMD3,
TRIM13, SLCO3A1, MTARC1, GPR157, CCNL2, AIMP1, ECI2, DRG1, SMIM8, TMEM126A, WARS1, TSPAN12, LBX2, RRAS2, TRIM9, HOXB9, DHRS1, RPN2, EFCAB14, NFIC, C5orf24, CD200, ZNF710, SIRPA, PATJ,
ITM2B, COL7A1, RAD23B, C6orf62, UNKL, HBEGF, IFT54, ADAM33, THEM4, EGR3, TLL2, FAM13B, RAB33B, ZNF699, SOWAHB, TJAP1, NEUROD1, TRAV12-2, SBNO1, ELF4, DDX3X, HENMT1, VPS36, DGKE, MESD,
CDK10, FOXK2, EIF4ENIF1, CTDSPL, ANKRD24, ZNF664, WAPL, HSPA1B, CTDSP1, HCFC1, PRKCSH, MIER1, COX19, DDX1, PARD6B, DUS3L, MMP2, CNP, PCBP1, PRPF4, CCDC25, RNF125, WBP1, FAM110B, SERTAD3,
CFL1, IQCN, PRKCG, ZNF800, ZFHX3, INF2, CKS2, TGFBR3L, NOG, NLRP10, SESN1, MCAT, BRD3OS, RAP1A, CYREN, DCAKD, DIP2A, C19orf25, ERICH3, TICAM1, STX4, SPATA20, JSRP1, SEH1L, ACAA1,
MICU3, RSF1, F3, FADS1, PRDM8, SCML1, SMARCD1, SMAD6, ADHFE1, CERCAM, MROH6, MAPKBP1, WDR81, LTAP1, TUT4, DST, FIRRM, SLC25A1, NAT9, ZNF747, SH3BGR, YBX2, IGFBP4, SPTAN1, TOMM22,
ELMO3, PFDN4, SPIRE2, FLVCR1, BMP4, RARRES2, CIB2, RGS2, MYLIP, PPIL4, GRP, TPK1, C11orf98, HIF3A, KIF22, TMC1, SLC39A14, NALF2, KIF1A, DICER1, TRIP12, UNC45A, RPP40, ARHGAP28, CDT1,
SRRT, CREM, TXNIP, CCDC137, RNF111, TMEM250, AAMP, ARAP1, RPS6KB2, FAM174C, EAF2, RPL9, CDC42EP2, NF1, GPR21, LRATD1, MAP2K2, NAT14, CCDC82, TENT4B, BLCAP, ITGAV, SALL1, MTCH1, NCKIPSD,
RNF19A, TXNL1, RPS28, JPT1, GAB1, TC2N, GREB1, SCAF8, ARL4A, CLIC1, NDUFV2, KCTD13, SCARB1, VARS2, SORBS1, TNS3, MOGAT1, SLC39A13, NSUN4, ASIC1, NIPAL4, C6orf120, MPRIP, WIPF2, PKD1,
ZFAND3, PRAME, ZNF703, RTN4R, ZNF395, NEDD1, USP39, CCDC92, SRRD, PXMP2, TMEM255A, MRPL10, PACSIN3, PRRT4, KIAA0232, PPP2R3A, PCDH9, SKAP2, FAM193B, BRPF1, IL17A, HDAC9, AAAS, TRIM37, CEP76,
PPARD, PIK3AP1, AGPAT1, BCL6, GALK1, ZNF512B, RBM4B, FBXW5, PRKCZ, VSIR, TCF4, KRAS, DEFB128, NME4, TLK1, DBNL, ZZZ3, TMEM184A, PURB, EEIG1, SLC44A4, CLIC3, SIK3, TGFB1, ALYREF,
GATAD1, INSYN1, PSMG1, L1CAM, FBXO11, CKAP4, SNX30, PCIF1, ARHGEF12, PFKFB4, XPO7, PCDH1, ATP6V1B2, FGFR4, TSEN34, MED13L, UBE2J2, SMARCC1, AKAP9, UBIAD1, PCGF3, DACT1, HS3ST6, THAP5, CROT,
RCOR2, FZD5, PIPOX, NBEA, SLC25A51, RADIL, C1QTNF5, CDC40, NPM1, KCNAB3, FAXDC2, NAE1, HDDC3, RPAP1, CDC42, NDRG4, VPS26C, USP9X, CST4, ZNF319, KCNB1, CDK14, TM7SF2, HSPB9, PGRMC2,
PRRX2, PHLDA2, ERN1, ARID5A, NYNRIN, SMPD1, WNT5B, PIAS4, SLC12A2, ABCC12, KLHL9, BBLN, NUP188, DRG2, HBM, C19orf81, BIRC6, SMIM15, PHKG2, MEF2D, SLC2A3, DIPK1A, ENO1, PLA2G12A, REV1,
GATAD2B, PAQR4, UBFD1, ACYP2, FBLN7, PPP2R5C, TCEA3, PLXDC2, MAB21L4, DNMT1, PHC3, GSTA4, AXL, ZNF696, PRUNE2, INPP1, ELL2, ZHX3, RCCD1, CARM1, FABP5, FBRSL1, GDF7, CD99, ARL8A,
DNAJC21, HSPB2-C11orf52, TRPV3, LYNX1, SPRED1, SEC31A, SLC16A4, FAM149B1, METTL9, PDE8A, BEAN1, PYCARD, CDKL5, SLC16A7, KCNU1, WDR53, YAF2, ZNF35, SDC4, TPGS1, FES, GATC, HOOK2, KIAA0753, ELAC1,
JOSD1, TOP6BL, COPS7A, PLEKHM3, ZNF771, TLCD1, NANS, SPHK2, OGFOD3, MECOM, RMND5A, SLC43A3, ARRDC2, DCAF7, MRPL34, AQP11, EXOC7, LTBP4, NOS1AP, NRCAM, ARID2, AHNAK, TMEM222, RNH1, TM4SF1,
RBM43, RAD50, CCNYL1, PPP3CA, NECTIN1, RAB18, CERS6, PDGFA, PCMTD2, CES2, NMRAL1, GALNT4, GPATCH2L, ADGRB3, SOX5, FGF10, ATN1, LRRC75A, CLDN19, RAD21, ATAD3B, TONSL, TDRD12, CATSPERZ, ABCF2,
BPNT2, COX7A2L, RPH3AL, FAM20B, SFXN2, PIDD1, ZNF821, IDH3A, NBPF15, GDNF, EXOC5, PDLIM7, DEXI, APLP1, HOXC13, MBD1, KEAP1, RCAN1, FBRS, PCK2, PYCR3, VARS1, EIF4E2, PKIG, RMDN1,
HERPUD2, AQP4, MKNK2, TUBGCP6, BRSK1, ZMYND8, RAP1GAP2, DIO2, RASL10B, GRAMD4, EEF1AKMT4, TNFRSF11A, KMT2C, DUSP16, PSMB3, HSPE1, ARHGEF10, HNRNPL, TCL1B, RER1, LARP1, JMJD6, SLC9B1, SIAH2, ABHD14B,
DES, XRCC6, MRLN, LHCGR, LETM2, BRD2, TRAPPC8, ZFX, TAF3, CNPY2, CTNNBIP1, CASTOR3P, ARPC2, ZBTB37, SEC14L5, MTHFR, KIDINS220, BSN, FBXO7, FBXO2, KCMF1, GNS, PHTF2, MRPL28, TMEM116,
INCA1, NAA30, SPPL3, MAN1A2, CELF4, MAP2K5, SPPL2A, MARCHF6, EIF4E1B, LRP3, HECTD2, PMS2, PTGR3, ITGA9, SLC27A1, ILK, RAI14, DPP3, IPMK, RAB6B, HS3ST1, PDCD5, INTS7, DLX2, AMOT,
SDC1, ARFGAP2, TRAV38-2DV8, TTC9B, PCLAF, MYL11, YBEY, TRIM24, ATIC, BRSK2, LAD1, RBM15B, RAB24, APC2, PSIP1, KCNQ3, MLYCD, BLTP2, SMIM22, SHLD2, NRDC, SLC22A1, C20orf204, RNF214, MAPK6,
ADGRF2P, HIP1R, URB2, MSI1, ARHGAP40, ISLR2, PPP1R3G, THRA, MEIS3, NOVA2, FBXO41, ATP2B3, TAB1, PDGFC, TES, GRIK5, GRAMD1A, SCO2, SLC26A6, CDKN2D, IL1RN, ISYNA1, SCN2B, CHCHD2, MSMO1,
CAMK2G, NR1H2, NRP2, DSTN, YPEL4, CNTN4, CC2D1A, RREB1, FGF13, ECD, AGO1, NONO, ABHD14A-ACY1, MORF4L2, GGA3, CCL26, PKD2L2, FCHO2, NAA38, RAB3IP, HSPE1-MOB4, API5, UTS2B, DTD1, DPEP1,
USP31, CYRIB, CACNG6, TNFRSF12A, TMEM198, ATP1A1, ELF2, NOP53, PDSS1, SLC35A3, CSNK2A1, EHD2, PISD, CORO1B, SNX12, RPL5, TMEM263, TSG101, PLCD1, ANKMY1, CA4, EPHA4, GCA, DOCK11, KIAA1328,
JRKL, ALDOA, AMN1, PCYT2, ANKRD10, DMXL1, CXXC5, UBE2L3, DNAAF1, NECTIN2, DMPK, MAK16, ZNF3, ATG7, RUNX3, PSMD3, FZD7, TULP4, OBSL1, NIP7, ZFP69B, MLXIP, EHHADH, GPCPD1, CHST14,
EIF2D, C16orf95, EXT1, AGPS, PSME4, RHBDD3, ARL2BP, NFIA, REXO2, PCSK5, RGS10, PIP4K2A, EMP2, KAT2A, SLC41A3, BOD1L1, HPN, DDHD1, MATCAP2, POLR2A, CHRAC1, GPC1, AHSA2P, GPR137, F8,
MOB3A, BBX, CFAP58, STX17, STXBP5L, SOX11, RTN4RL1, VPS9D1, KCNH6, TEX9, TSPAN6, PLD2, CTSB, ACTL6A, DDX42, CNIH2, CHURC1, HNRNPR, C5orf47, CHD1L, SHISA5, VASP, LIG1, JPH3, LEF1,
NHSL3, CA11, PRPSAP2, ASH1L, F2R, SNX3, CZIB, ACO1, NOL8, DCTD, GPBP1L1, ATPAF2, RPL13, BACH1, CEMP1, IRAG2, PPP2R3B, SLC35B3, RAPGEFL1, DMTN, CRLF2, AP1B1, POLR2J3, RB1CC1, RFFL,
SOCS1, MARK4, COBLL1, SUZ12, HOXA6, MBD6, CHPF2, NFKBIA, ALDH1A2, LPAR2, MAZ, TRAPPC6B, RSBN1L, MCOLN3, SEMA7A, GALP, TAF13, STAC2, SZRD1, HEMK2, PSMC3, CDH1, TUBB2B, RNF123, MST1,
PDS5A, C17orf113, METRNL, COL27A1, USPL1, ZBTB41, GPR137B, MYH10, KCNE5, SLC39A7, ALG1, GEMIN7, PYCR1, TJP2, CACNA1G, KIF5B, EEFSEC, HTT, VSTM5, KLHL13, PGAP2, RBM15, BMP2K, LSR, IDNK,
KCTD14, ERCC6L2, TRIM32, PAFAH1B1, THOC6, MAP2K1, KIFC2, ENHO, LMO4, AZI2
